Organism: Homo sapiens
Source: ChEA3 tissue library, lymphatic
Content: genes co-expressed with the factor in samples of this tissue

Co-expressed genes (300):
RBPMS, CPE, MXRA8, TPM1, EFEMP2, DNAJB5, CCDC3, ID4, TPM2, COL16A1, C11orf96, EDIL3, FSTL3, GASK1A, BCL2L2, TGFB3, BCAM, RND3, MAOB, SOD3, DAB1, SMOC2, SORBS1, FHL2, RASL12,
KANK2, AQP1, ITGA7, MYLK, C1orf198, TENT5B, ACKR3, CRYAB, MRAS, PHYHIP, DOK5, SGCD, CSRP1, C1QTNF1, NFATC4, AOC3, SYNDIG1, HSPB8, TNS2, PDLIM3, RP11-309L24.6, SGCG, SLC26A10P, DSTN, TMEM47,
ADCY5, AEBP1, DPYSL3, PRELP, ADAM33, OBSL1, ATP1A2, APCDD1, IRAG1, MFAP4, PNCK, ALDH1B1, KCNS2, SMARCD3, CNN1, DEPP1, SCN4B, COL6A1, ACTA2, TMOD1, JPH2, ECM2, NFIX, SLIT3, PDLIM7,
CASQ2, DES, COPZ2, LHFPL6, CAP2, CDC42EP4, LAPTM4A, NEXN, CASKIN2, COL6A2, SFRP1, FZD7, LUM, ERRFI1, PDZRN3, HSPB7, ANO1, BOC, TRIB1, PALLD, CSDC2, SLC25A25, ITIH5, SBSPON, PPP1R12B,
EDNRA, ELN, RXRG, TNXB, OSR2, LMX1A, ACTG2, MT1M, PI15, RSPO3, ADGRA2, KLF4, ADAMTS1, PDZRN4, SPEG, DBNDD2, NFIL3, GAS6, HSPB3, CRTAP, FILIP1L, NPAS4, MT1A, MYOCD, FBLN2,
FSTL1, PGRMC1, HAPLN2, MFAP5, PROS1, C1R, RERG, RP11-136C24.3, NNMT, PARM1, PODN, HR, PLPP3, PLN, THBD, FMOD, LGALSL, RBPMS2, LMOD1, TPD52L1, GLT8D2, SLC25A4, HOXC12, TPSG1, RP11-481H12.1,
TRPC4, PDGFRB, HRC, APOLD1, LTBP4, PYGB, RRAD, CPXM2, EGR1, INMT, HOXC6, NTRK3, HSPB2, HEY2, SCARA5, KCNH2, DTNA, MGST3, KLF9, CYP4Z1, EMP1, ANKRD29, FERMT2, MGP, TMEM35A,
CFD, S100A13, IGFBP5, MT1E, OLFML3, TBX15, SPARCL1, PCP4L1, SOX13, DPT, TCEAL4, MMP23A, SDC2, PTGIS, CD248, HNMT, OSBPL1A, MYH11, ISLR, CCN3, LURAP1L, SELENOM, MSRB3, MYLKP1, RIPPLY2,
CTSK, PGM5P4, NBL1, GADD45B, TCIM, ZNF503, ANGPTL2, AC013461.1, CYGB, PRRX2, ANGPTL1, HPSE2, LEFTY2, PCYOX1, SLC19A2, NDN, NR4A1, CKB, PALM, GSN, DCAF12L2, ZFAND5, OGN, HMGCLL1, SH3BGR,
PLAC9, MAP3K6, LRP3, ADCYAP1R1, KCNMB1, SGCA, RAB9B, KARS1P2, C1orf226, MT1JP, ZCCHC24, SLMAP, PCDHB4, THBS4, FXYD1, FHL1, ITGA8, RBM24, DNALI1, NPTN, ENTPD2, SEMA3B, CLEC3B, ANTXR1, PPP1R14A,
SLC1A7, TPBG, SYNPO2, CCN5, GPC3, TNMD, CXCL2, FBLN1, TLE2, IGFBP6, MYOC, DMPK, SERPING1, TP53INP2, KIF13A, PPIC, PLAAT1, SOCS3, RAB23, ADH5, GABRE, SMTN, PTPN3, PCDHB7, CTIF,
ADGRA3, EPDR1, PPP2CB, BAG2, BDH2, FAM43B, PRKAA2, RPE65, PARVA, HTR2A, CEP170B, RAMP2, C1QTNF2, CYBRD1, ADGRL3, TPPP3, TMBIM1, HOXC10, TGFB1I1, MUSTN1, DZIP1, AOPEP, NXPH3, TCEAL1, FILIP1

Transcription factor: TEAD3 (TEA domain transcription factor 3)
